Organism: Mus musculus
Source: Mouse Genome Informatics, Mammalian Phenotype annotations of single-gene genotypes

Genes whose perturbation gives this phenotype (35):
- Bhlhe41 (basic helix-loop-helix family, member e41): Bhlhe41<tm1.2Cdon>/Bhlhe41<tm1.2Cdon> PMID:19881507
- Clec4d (C-type lectin domain family 4, member d): Clec4d<tm1.1Cfg>/Clec4d<tm1.1Cfg> PMID:23709686
- Clec4n (C-type lectin domain family 4, member n): Clec4n<tm1.2Mgne>/Clec4n<tm1.2Mgne> PMID:24343653
- Ctla4 (cytotoxic T-lymphocyte-associated protein 4): Ctla4<tm1Mak>/Ctla4<tm1Mak> PMID:18845758
- Dusp22 (dual specificity phosphatase 22): Dusp22<tm1Tht>/Dusp22<tm1Tht> PMID:24714587
- Flg (filaggrin): Flg<ft>/Flg<ft> PMID:19349982
- Gpr15 (G protein-coupled receptor 15): Gpr15<tm1.1Litt>/Gpr15<tm1.1Litt> PMID:23661644
- Gt(ROSA)26Sor (gene trap ROSA 26, Philippe Soriano): Gt(ROSA)26Sor<tm3.1(CAG-Il17a)Awai>/Gt(ROSA)26Sor<+> PMID:19075395
- Havcr1 (hepatitis A virus cellular receptor 1): Havcr1<tm1Vlcg>/Havcr1<tm1Vlcg> PMID:22144095
- Ifng (interferon gamma): Ifng<tm1Ts>/Ifng<tm1Ts> PMID:18322180
- Il10rb (interleukin 10 receptor, beta): Il10rb<tm1Agt>/Il10rb<tm1Agt> PMID:18318596
- Il17ra (interleukin 17 receptor A): Il17ra<tm1.2Kurs>/Il17ra<tm1.2Kurs> PMID:22951726
- Il17rc (interleukin 17 receptor C): Il17rc<tm1Lex>/Il17rc<tm1Lex> PMID:20231694
- Il1rn (interleukin 1 receptor antagonist): Il1rn<tm1Yiw>/Il1rn<tm1Yiw> PMID:19144317
- Il22 (interleukin 22): Il22<tm1Jcrd>/Il22<tm1Jcrd> PMID:23064362
- Mefv (Mediterranean fever): Mefv<tm5.1(MEFV)Chae>/Mefv<tm5.1(MEFV)Chae> PMID:21600797
- Mir125a (microRNA 125a): Mir125a<tm1Smoc>/Mir125a<tm1Smoc> PMID:25963922
- Mirc33: Mirc33<tm1.1Cwh>/Mirc33<tm1.1Cwh> PMID:22772450
- Nckap1l (NCK associated protein 1 like): Nckap1l<m1Iri>/Nckap1l<m1Iri> PMID:19015308
- Nfil3 (nuclear factor, interleukin 3, regulated): Nfil3<tm1Pbro>/Nfil3<tm1Pbro> PMID:24442434
- Nlrp3 (NLR family, pyrin domain containing 3): Nlrp3<tm1Wstr>/Nlrp3<+> PMID:19501001
- Pip4k2c (phosphatidylinositol-5-phosphate 4-kinase, type II, gamma): Pip4k2c<tm1b(KOMP)Wtsi>/Pip4k2c<tm1b(KOMP)Wtsi> PMID:27313209
- Plcd1 (phospholipase C, delta 1): Plcd1<tm1Tta>/Plcd1<tm1Tta> PMID:22805570
- Rnf128 (ring finger protein 128): Rnf128<tm1Cdon>/Rnf128<tm1Cdon> PMID:20493730
- Slc33a1 (solute carrier family 33 (acetyl-CoA transporter), member 1): Slc33a1<tm1.1Lpu>/Slc33a1<+> PMID:24828632
- Tbx21 (T-box 21): Tbx21<tm1Glm>/Tbx21<tm1Glm> PMID:20713880
- Thbs1 (thrombospondin 1): Thbs1<tm1Hyn>/Thbs1<tm1Hyn> PMID:19700744
- Timd4 (T cell immunoglobulin and mucin domain containing 4): Timd4<tm1Kuch>/Timd4<tm1Kuch> PMID:20368430
- Tnfaip8 (tumor necrosis factor, alpha-induced protein 8): Tnfaip8<Gt(IST13629C1)Tigm>/Tnfaip8<Gt(IST13629C1)Tigm> PMID:25948814
- Tnfaip8l2 (tumor necrosis factor, alpha-induced protein 8-like 2): Tnfaip8l2<tm1Yhcn>/Tnfaip8l2<tm1Yhcn> PMID:18455983
- Tnfsf13 (tumor necrosis factor (ligand) superfamily, member 13): Tnfsf13<tm1Pod>/Tnfsf13<tm1Pod> PMID:19016524
- Tsc22d3 (TSC22 domain family, member 3): Tsc22d3<tm1.2Efmd>/Y PMID:23335223
- Vsir (V-set immunoregulatory receptor): Vsir<tm1Lex>/Vsir<tm1Lex> PMID:25964334
- Vtcn1 (V-set domain containing T cell activation inhibitor 1): Vtcn1<tm1Xxz>/Vtcn1<tm1Xxz> PMID:21727190
- Zap70 (zeta-chain (TCR) associated protein kinase): Zap70<m1Saka>/Zap70<m1Saka> PMID:19841086; Zap70<tm2.1Weis>/Zap70<tm2.1Weis> PMID:19841086

Phenotype: increased interleukin-17 secretion
increase in the production or release of a proinflammatory cytokine produced primarily by T-cells or their precursors
Identifier: MP:0008681
Synonyms: increased IL-17 secretion; increased IL17 secretion
Parent terms: is a abnormal interleukin-17 secretion
